Organism: Homo sapiens
Source: miEAA, NPInter mature

microRNAs (22):
- hsa-miR-124-3p
- hsa-miR-4272
- hsa-miR-9-3p
- hsa-miR-335-3p
- hsa-miR-362-3p
- hsa-miR-1228-3p
- hsa-miR-16-1-3p
- hsa-miR-670-3p
- hsa-miR-19b-1-5p
- hsa-miR-15b-3p
- hsa-miR-3065-3p
- hsa-miR-421
- hsa-miR-19a-3p
- hsa-miR-1305
- hsa-miR-195-3p
- hsa-miR-4291
- hsa-miR-424-3p
- hsa-miR-2113
- hsa-miR-4255
- hsa-miR-329-3p
- hsa-miR-15a-3p
- hsa-miR-497-3p

microRNA set: MLYCD
